positive regulation of cell adhesion
Homo sapiens, Harmonizome dataset GO Biological Process Annotations 2015

Any process that activates or increases the frequency, rate or extent of cell adhesion. (Gene Ontology, GO_0045785)

Link: http://amigo.geneontology.org/amigo/term/GO:0045785
Set type: biological process

Genes (330):
ITGAL, IL7R, ADAM9, SOCS5, NCKAP1L, GATA3, ADGRG1, PRKCZ, RREB1, CD3E, MAP3K8, MYB, RICTOR, CD1D, CCDC80, EGFL6, PYCARD, CXCL12, IFNG, PTPRC, PPM1F, VTCN1, RIPK2, IL21, AP3B1,
IL7, PDPK1, CD36, VAV3, BLM, IL12B, GSK3B, ALOX15, FYN, SOX2, THBS1, IL15, ARPC2, TNF, ITGAV, EMP2, CARMIL1, VAV1, KDR, IL12RB1, FOXA2, TESPA1, RARA, COL26A1, TRIOBP,
IGF2, AKT1, PTPN23, XBP1, HYAL1, BMP7, ALOX12, RAC3, CARMIL2, FLNA, ANK3, HES1, EFNB1, STX3, DMTN, HLA-DQB1, SYK, UTRN, PTPN6, CD4, APOA1, NKAP, CRIPTO, AP3D1, GLI3,
VWC2, FGB, SMOC2, WNT4, NPNT, SIRPG, TEK, IL1B, NPY2R, SFRP1, MALT1, HLA-DPB1, FOXA1, FOXF1, CD59, MTOR, CD83, IL6, IL36R, TGFBR2, SMAD3, CCR7, LYN, CD46, CORO1A,
RNASE10, ITPKB, STX4, TNFSF13B, PAK1, CCL28, RHOD, KIF26B, VTN, NINJ1, CCL21, CD55, PRKCA, CD44, LILRB1, EGR3, CSF1, PLEKHA2, CD74, CCL19, FOXC2, HLA-DQA2, MLST8, PAK2, PIK3CA,
IL23R, FBLN2, ADA, CALR, SERPINF2, TNFSF4, GPAM, EDIL3, FSTL3, PIK3R1, EGFLAM, IGF1, NCK1, WNT3A, ITGA2, XCL1, SAA1, RAC1, STAT5B, CD247, RET, ITGA3, IFT74, EBI3, PTK2B,
CDC42, CD276, ZAP70, TNFSF14, FLCN, SASH3, SFRP2, IHH, COL8A1, CDH13, ADK, CCL2, S100A10, SDC4, SMOC1, ZBTB1, FGA, CD5, MYOC, SPTA1, TNFRSF13C, PRSS2, TFE3, DUSP26, ICOS,
FOXP3, BAG4, PIEZO1, TBX18, CIB1, CCR2, SRC, L1CAM, DMP1, PTPN11, HAS2, IL6ST, BTLA, KIFAP3, CYTH3, TSC1, HLA-E, RELL2, ROCK1, AIF1, ARHGEF7, GRAP2, VIT, EPHA1, IKZF1,
NOD2, ZBTB16, YES1, LDB1, TMIGD2, LGALS8, HLA-DPA1, FADD, HLA-DRB1, IL4R, SMAD7, HLA-DRB5, ANGPT1, OLFM4, DAB2, AZU1, RSU1, CCN1, ECM2, CD274, PDCD1LG2, CAV1, PRKD2, MYO10, CD47,
HSD17B12, ERBB2, VEGFC, VCAM1, LIMS1, HHLA2, IGFBP2, FGG, MAP3K14, PREX1, MAPKAP1, HLA-DRA, PRKCE, CD3G, CDK6, DHPS, CHRD, CTLA4, HRG, GRB2, IL23A, CXCL13, EPB41L5, TNFRSF14, HLA-DMB,
PODXL, LGALS1, NODAL, IL18, ITGB1, CD28, HLA-DQB2, CD24, VNN1, TRAF6, BCL10, TNFSF9, CCL5, PNP, ZP3, ITGB1BP1, CD80, THY1, ABI3BP, HLA-DRB3, DPP4, EMILIN1, CD3D, TGFB2, ADAM8,
IL4, VEGFA, HLX, HSPD1, CARD11, CCL25, CD86, TGM2, ARL2, STAT5A, CSK, NET1, IL36B, HLA-DRB4, ZP4, APC, IL2, NDNF, PDCD1, TNFSF11, BAD, PAK3, DNAJA3, PTPRJ, ILK,
COL16A1, WNT5A, JAK2, MYADM, CX3CL1, JAK3, ITGA6, PRKCQ, IL12A, HSPH1, TPM1, GLI2, BRAF, TMEM102, MAP3K7, GCNT2, SHH, DENND6A, TRAF2, IL2RA, SPOCK2, HLA-G, LCK, SART1, NID1,
C1QBP, SPP1, ITGA5, CITED2, NCK2
